Tbx5 (T-box 5) (part 2 of 4)
Mus musculus, TFLink, small- and large-scale evidence

Targets, continued:
Ly6m Zfp329 Ascl4 Mmp27 Fign Uqcc3 Sdad1 Def6 Sra1 Mmaa Prkar1a Pvalb Cracr2a Cdca2 Hdgf Bin3 Serinc4 Rusf1 Stard6 Smc4 Acox1 Samd15 Ank A430033K04Rik Serpinb1a
Tmem168 Sf3b4 Mims2 Ap2s1 Dnai1 Ctcf Trex1 Abcd4 Ptpn6 Galnt2 Trim39 Bid Zbtb40 Emp2 Zscan10 Aebp2 Dnajb4 Lpar2 Pcid2 Ube2q1 Acad11 Arhgef18 Ccnh Traf5 Ccdc42
Selenom Foxf1 Rhpn1 Smn1 Cdhr1 Smagp Fbxo24 L3hypdh Acadsb Dusp13 Cdc37l1 Shank1 Eci2 Lin28b Smim3 Arap3 Otub2 Kirrel1 Rffl Tmem208 Ift80 Kat5 Tmem52 Fam227a Papss1
Cdca5 Arpc2 Htr6 Marchf7 Bloc1s6 Ddost Elf2 Cdk15 Mfap3 Dtnb Nedd4l Med13 Mettl23 Nnmt Gpr137c Arhgef6 Dop1a Bard1 Rusc2 Lgmn Swap70 Dlgap3 Rbms1 Sh3pxd2b Cd109
Ap2m1 Psmd11 Nedd8 Lgi4 Aup1 Mfsd11 Ccdc73 Phf8 Otx1 Dnajc19 Ssh3 Ankrd10 Tectb Sorbs1 Gli1 Pip5k1c Rtkn2 Cbr2 Ppfibp2 Gpat4 G0s2 Btg1 Sc5d Ppp3cc Rabggtb
Acap3 Wdr53 4930558K02Rik Dlg2 Fkbp1a Meiosin Drosha Rad54l Disp3 Arhgef37 Wdr81 Nufip1 Hoxb13 Ifit1bl2 Hsp90aa1 Epha4 Hcn4 Hdgfl3 Kcnmb1 Slc35f6 Gm17655 Stox1 Polr2c Ccdc85a Anapc15
Cfl1 Ak3 Map3k7cl Eno1 Wnk4 Gm10974 Ell3 Exo5 Cpeb3 Arpin Cln6 Ralb Rgs12 Pdzrn4 Ltb4r2 Septin2 Slc7a5 Trp53i13 Fndc11 Aph1c Repin1 Ino80b Ccn2 Dlx4 Tcte2
Cdc14b Rccd1 Ap2a2 Acads Rtl9 Nicn1 Snn Npl Fhl2 Zeb1 Brf2 M6pr Lingo2 Ptgr3 Tent5d Cryz Rab42 Rpl23 Atf7ip Il15ra Azin1 Kctd1 Samd12 Ccdc15 Pln
Il1r1 Gpx7 Gdi2 Btbd19 Wwtr1 H2ac8 Ddx25 Prdx1 Lrp6 Ccdc146 Cox10 Angel2 Gk Slc13a3 Pfdn4 Cep126 Phf14 Tmco1 Mau2 Tram1l1 Zbtb5 Hydin Pabpn1 Cdc7 Eogt
Pcdh1 Mrps9 Uba1 Atosb Jph2 Zfp825 Adprm Gm28041 Cntnap2 Spry4 Msh6 Adamts19 Sgo1 Tspan13 Zfp13 Cdan1 Lgals3bp Insc Polb Eprs1 Lgals8 Smim24 4930407I10Rik Metap1d Ddi2
Usp46 Adrb2 Cyp2u1 Slc25a12 Ttll3 Mcmbp Tesmin Relch Rybp Mtnr1a Bfar Api5 Treml4 Rab23 Mov10l1 Rtn1 Cited4 Coro2b Cd320 Alg8 Dpysl3 Stk24 Gstm6 Fhdc1 Scd4
Card10 Pjvk Rad51ap2 Pptc7 Rem2 Sumo2 Trappc3 Macir Dgat1 Pink1 Tox4 Srsf4 Coro1c Nfrkb Brms1l Snai3 Defb42 Cyp39a1 Gpc5 Lrrc28 Ube2e3 Spidr Dgke Sbsn Elovl1
Rbm33 Rps27l H2bc12 Jcad Gpd1l Hhex Vhl Mfn1 Ebf2 Atxn7 Naa15 Acp7 Trim8 Khdc3 Plau Ppp3ca Hagh Ribc2 Bcr Zfp639 Pdgfrb Chrna7 Sbk1 Fdx1 Dnmbp
Snrpg Gm10337 Fam3a Lrrc36 Washc4 Zfand5 Tppp Map2k2 Rundc3a Lcmt1 D16Ertd472e Ripply1 Drg1 Fuom Bcl7b Msx2 Mettl8 Gmfb Sco1 Dnaja3 Mospd2 Zfp105 Tmem45b Ntf5 Zfp518a
Pkmyt1 Nr2f1 Vps35 Ccdc82 Hvcn1 Klf2 Rundc1 Ptpn13 Arl15 Dpy19l4 Mcidas Psmd5 Ctbp1 Ggcx Sec23ip Otud5 Rabepk Ino80d Arhgef2 Il33 Gcat Pdk4 Capn1 Dhrs9 Rad17
Ctif Odad3 Xrcc1 Zwilch Itgb8 Dlx6 Hes1 Tbc1d2b Ganab Lnx1 Adcy9 Psmc6 Mkx Smcr8 Ublcp1 Lamb3 Smtnl2 Smim5 Ghr Ca13 Cfap61 Cdkn2aip Flywch1 Gm10643 Hmcn1
Ppm1g Ska1 Cd28 B4galt4 Mboat2 Atp2b1 Dbil5 Hivep1 Tbc1d22a Spata17 Kpna3 Bet1 Cd93 Rab32 Slc27a3 Tusc1 Kif23 Ankrd33 Morc4 Fbxo46 Arhgap25 Rheb Agpat4 Hjurp Emc3
Nol4 Nabp1 Ebf4 Tsc22d3 Gba2 Slc7a11 Dph3 Slirp Cct4 Efcab9 Loxhd1 Tlr3 Zmat5 Gm10941 Nr2f2 Rpl3l Aoc1l1 Mtcl2 Ogn Tmod3 Spata18 Cdc45 Tti1 Kcnd2 Chdh
Usp14 Fam13c Purg Iqgap2 Rad52 Amotl1 Bace1 Vcam1 Bst2 Rpsa Ppp2r5c Naa50 Tnfaip2 Zfp746 Gm10715 Tasp1 Tube1 Lrrc45 Rnf44 Mtmr9 Pck1 Dhx16 Gp1bb Atg4b Kif1c
Cabyr Tcaim Mapk7 Prss42 Pheta2 Higd2a Lyrm7 B4galnt3 Nkx2-5 Rnaseh2a Serpine2 Lypd6 Ptrh2 Slc2a1 Copb2 Rdm1 Fastk Ppp4c Phospho2 Rfxap Mrps35 Prkcd Retreg2 Slc27a1 Erln
Hspb7 Qrfp Blvra Zfp692 Acin1 Jmy Spaca7b Lonrf1 Mterf2 Ctsf Lipt2 Plag1 Retreg1 Ccdc85c Ndufaf2 Ptgr2 Or2z9 Abca14 Wif1 Wbp4 Fbxw9 Sympk Zfp109 Edn2 Ank2
Dexi Ak2 Inha Nsdhl Fcor Fkbp1b Eps8 Ptgs1 Gpsm2 Anapc4 Hsbp1 Vps50 Gng5 Tmem167b Ammecr1l Rpl32 Cbs Lhfpl7 Esyt2 Gm42878 Kctd19 Spata2l Snapc4 Kcnq1 Herc4
Gon4l Eml3 Ylpm1 Cntnap5a Nsun5 Wdr55 Pi4kb Pgpep1 Rnf26 Gamt Ms4a6d Pom121l2 Mettl21a Crb3 Larp4b Fam72a Cpeb1 Srp9 Prkch Kdm6b Evc2 Cers1 Crybg2 Ddx19a Pigs
Cog8 Ppargc1b Tmbim1 Senp8 Snrnp35 Apbb1ip Med8 Mib2 Stat6 Cpvl Asf1b Sigmar1 Efemp1 Faxc Polr3b Srgap1 Mthfd1l Gm3336 Dhfr Mocs2 Gm5141 Gypc Tbccd1 Pcdhgb4 Cntrob
Fmr1 Rnf152 Mrpl18 Stx16 Tial1 Elmo3 Epm2a Adamts15 Nanos1 Ap5s1 Flrt3 Nkx2-2 Rer1 Slc2a5 Anapc7 Ube2t Cnpy2 Zfp488 Zbtb1 Acot8 Tmem121 Pappa Hnmt Met Sh3gl3
Ch25h Epb41l1 Aunip Rubcn Zfp804a Rpain Crtc1 Fam89b Wwp2 Rcn1 Rps8 Cers5 Hpdl Erbb3 Casq1 Babam1 Rad23b Gcnt4 Nup133 Afg3l2 Hid1 Supt16 Dlx2 Zscan29 Dgka
Tm7sf3 Scaf11 Tspo Agk Cyrib Cul4a Mzt2 Hells Snx7 Gna12 Irx4 Trabd2b Lysmd4 Park7 Gm14137 Gm5082 Nfkbiz Fndc3b Txnrd1 Katnal1 Tmppe Rps6ka2 Rpl13a Dctd Gtf2f2
Lats2 Tbc1d10b Gpr176 Crtam Foxred1 Armcx5 Cisd1 Hadhb Tent5a Tnfrsf23 Eif5 Tex10 Pstk Golph3 Prr14 Gm20403 Rhod Htra2 Slc6a4 Unc5a Doc2a Vasp Copg1 Rpl35a Perp
Ciao2b Pgk1 Dtna Rrn3 Gbp7 Dok1 Fbxl5 Slc39a2 Cdkl1 Prkar2b Arhgdig Yars1 Rtkn Upp2 Tfip11 Eif4g1 Nelfe Tmem14c 2310022A10Rik Fra10ac1 Nr4a3 Guk1 Rpe Selenot Eif4ebp2
Chmp5 Ifitm3 Tle5 Spata13 Ehd3 Cox4i1 H2ac25 Ctnnbl1 Zfp428 Pex7 Phip Spns3 Fancl Gm527 Ncaph2 Emc8 Suco Snta1 Scmh1 Kbtbd8 Arl6ip1 Hbegf Nudt14 Ubald2 Nfib
Zscan21 Slc38a8 Tle2 Brd10 Tm6sf1 Lxn Ica1 Qtrt2 Ucn3 Mrpl27 Mapk6 Mfap1a Slc22a23 Manba Notch4 Zfp182 Tent4b Gid4 Prkag3 Usf1 Rbpjl 1600014C23Rik H3c2 Mpped1 Gabrb1
Lhx3 Spast Rxra Grik4 Fam50b Pnldc1 Ypel5 Trim56 Arhgap24 Stx6 Flnb Slc25a1 Ldlrad3 Pcif1 Pck2 Rhebl1 Pkm Il6ra Psmc5 Prps1 Pcmtd2 Brd8 Rchy1 Zfp64 Add3
Rdh10 Trim37 Efna3 Mrps30 Snx8 Cep41 Cnn1 Cep135 Nlrc3 Pgap2 Tmem179 Grpel2 Ptpru Twist1 Crcp Mpv17l2 Ikbke Gm5113 AW554918 Snx9 Rdh11 Rnf19a Matr3 Mxd1 Glt8d2
Dnah10 Eno2 Sbk3 Psmc1 Nubp1 Aldh18a1 Gdnf Cenpt Grik5 Dlg1 Ggn Ezh2 Dok7 Lair1 Msh4 Zfyve9 Dync1h1 Bmi1 Tma16 Ist1 Timeless Gpr143 Tmem175 Cpm Nol9
Gusb Tlr5 Eif2b4 Man1b1 Evi5 Dipk1b Apbb2 Ikzf2 Znhit6 Tgif1 Jmjd7 Clstn3 Fkbp8 Crebzf Ddit4l Sema3f Rpl29 Pnkp Lcor Rapgef3 Myrip Mrgbp Kcnj6 Pnpo Iqsec2
Rtn4r Lipa Sun2 Cfi Lrig3 Zbtb18 Gm10840 Rev1 Pdcd11 Ramp2 Pdzd9 Lime1 Irak3 Cnga4 Cops9 Fkbp14 Bpifb5 Kiz Gm9837 Ikzf3 Ppp1r3e Ifi205 Ccdc107 Spice1 Atp6v0b
Pdzd2 Nckap5l Galr2 Pex12 Mmd Pram1 Haus5 Ssc4d Mcoln2 Adamts4 Telo2 Gm20695 En2 Crip2 Calcrl Fcf1 Sdha Eea1 Pros1 Zfp768 Nol4l Slc25a32 Abhd4 Tsku F2r
Txndc16 Slc25a3 Scn7a Acox3 Ankmy1 Zfp607b Ntng2 Grn Tmem176a Srf Tacc2 Emx2 Wdr82 Arf5 Derl2 Faf2 Slc1a7 Traj33 Cdk5rap1 Nutf2 Casp6 Spsb3 Adar Serf2 Tbc1d19
Zfp280b Hemk2 Mapk4 Fig4 Nbeal2 Tmtc4 Ankrd53 Zfyve21 Srr Usp5 Sms D630044L22Rik Rnft1 Fam20b Gatd3a Ginm1 Zfp335 Akr1c20 Fer1l6 Snapc2 Ranbp17 Sult4a1 Hadha Ppm1j Gabarapl1
Stox2 Cbln3 Gtf3c4 Rlim Mvk Pgm3 Lrrc14b A030005K14Rik Gla Hs3st6 Srm Zfp27 Sgf29 Stk32c Yeats4 Chchd1 Pfkfb3 Rps27 Rnf13 Ap1g2 Slc30a1 Lmx1a Arhgap19 Specc1 Adat3
Ankrd28 Sirt4 Zpr1 Ndufb8 Fam20a Sult1a1 Rai14 Rab3il1 Nadk2 Rhoq Pim3 Rbm8a Cimap2 Cox8b Stxbp2 Abcb8 Gm16253 Psme3 Gnaq Meis3 Spg7 Vtcn1 Mx2 Acad8 Pebp1
Gcfc2 Gopc Zfp976 Atp6v0d2 Fam167a Slc16a9 Ikbkg Ankrd34a Adamtsl4 Dmac1 Dnlz Nt5c Rab30 Kat2b Zfp568 Mtrf1l Zfp712 Pprc1 Abat Pisd Yipf3 Tmem270 Gulp1 Tars3 Nae1
Phlda3 H2bl1 Mrpl19 Atp6v1g2 Opn1sw Filip1l Ubr3 Ace Eif4g2 Psmc3ip Arhgap1 Adrm1 Fry Cep70 Ush1c Socs7 Rpgrip1 Rbm4 Rusc1 Pcyox1l Trp53bp1 Cdca7l Gkn3 Haus2 Rasa1
Nif3l1 Mrps2 Tmem150c Gprasp1 Otop2 Ppdpf Prcc 4933427D14Rik Prkd3 Gm3739 Mia3 Cfap184 Prrt4 Ddx50 Lactbl1 Ahrr Bnip3 Plscr3 Cfap119 Atp4a Lias Ywhae Ccp110 Rab21 Slf2
Zmat3 Hnrnpa0 Cma1 Fam161b Chrm1 Gldc Mideas Slc10a4 Atf5 Tmem177 Myl9 Zfp867 Tmem185a Vcl Smim17 Kcna6 Pou2f1 Dnpep Dscaml1 Fbf1 Spag9 Capza2 Mix23 Zbtb46 Ctbp2
Sirt1 Pbld2 Zfp260 Gapdh Rnf144a Fam131c Hspb2 Nars2 Tmem74b Srp14 Efcab11 Slc6a9 Ppp2r5b Unc13b Mcoln1 Cd151 Nip7 Kif3c Synrg Rhpn2 Nup58 Prr12 Zcchc9 Hsp90b1 Pla2g4e
Tle4 Apoo Myg1 Ssr3 Ak9 Zfp566 Zpld1 Psip1 Rbm42 Dnm2 Gnpnat1 Rsph9 Plek2 Irak4 Vps11 Cacng3 Adprhl1 Nup155 Sap25 Rps7 Bphl Cdh3 Kansl3 Sh3rf1 Map4k4
Gm20708 Tbx2 Hbp1 Abhd18 Asic1 Atad2 Pdxk Inip Serpinb9b Kras Slc22a4 Sod1 Echdc1 Jade1 Mgat4a Srp72 Dipk1c Mtfr1l Dlst Rufy2 Rps10 Pigt Rpa3 Slc38a2 Zbtb35
Haus7 Hectd1 Fam149b Ppm1m Bud23 Naa40 Mark1 Brd2 H2bc9 Serpini1 Tmem205 Tnrc18 Bud13 Prkaca Kank1 Aco2 P4ha2 Ap3d1 Zfp1008 Manea Cct8 Hmg20a Gli3 Sacm1l Cdkn1a
Akap10 Cd300lb Ogfod2 Kdm4b Wdr7 Icam5 Coch Zfc3h1 Fbxw11 Rhno1 Mbip Nxph3 Fgf13 Cfdp1 Ndufaf4 Tars1 Ppp1r15b Tdrd9 Zcchc4 Slc44a2 Slc2a6 Capn5 Col13a1 Zfp612 Nfx1
Mkrn3 Leo1 Gm11175 Gm28051 H2aj Thap12 Fkbp4 Mrpl54 Ppia L2hgdh Blcap Blm Arhgef39 Zfp709 Phf21b Rcbtb1 Shank2 Lrrc46 Snx30 Gbp5 Fmn1 Dpysl2 Nek4 Cd2bp2 Nde1
Myo15a Vma22 Spc24 Sema3d Ston2 Nxf1 Thra Phldb1 Slc1a2 Skic8 Nudt5 Ralgps1 Ap4s1 Mylk2 Mzf1 Foxo3 Aste1 Epn2 Usp3 Lrrtm1 Rwdd3 Rtcb Spag7 Rab37 Nadsyn1
Scn2a Amz1 Sirt7 Impg1 Mrpl21 Ccdc158 Zfyve27 Aamp Svip Marchf6 Dstyk Esrp2 Lemd1 Kdm4d Tanc2 Mtx1 Rbm44 Rps6ka4 Erbin Zfp462 Cnot10 Ifit2 Exoc6b Dtx1 Styxl2
Galnt7 Ift70a1 Rasef Cep78 Clcc1 Tmprss12 Lmntd1 Ramp1 Slc7a6os Prkab2 Tm2d2 Cmya5 Cct5 Mthfsd Rassf2 Pdss2 Zfp958 A630001G21Rik Kdg4 Rida Tbp Kif26b Cblc Mon1b Naa10
Mat2b Zfp799 Tuft1 Hsd17b8 Oip5 Lsm11 Ttc14 2510039O18Rik Arpc3 Ywhaq Eepd1 Gm13274 Ccdc89 Mef2d Tex2 Gpr17 Btbd7 Cnnm2 Nsmaf Ly9 Lars1 Sertad4 Cybc1 Rft1 Ccbe1
Manf Vnn1 Sulf1 Cdk2 Klhl40 Sdhd Cttnbp2nl Homer1 Gzmm Dhx29 Cdca3 Memo1 Nasp Slc22a30 Dapl1 Sack1h Pcare Bche Gm12830 Trim16 Hif1an Matn3 Ruvbl2 Ilk Ccdc134
Plekhm3 Scaf4 Kctd20 Slc20a2 Rtn4 Ndrg3 Clk4 Isca2 Krabd5 Ss18 Abi1 Ro60 Tob1 Cmklr1 Carhsp1 Slx4 Prpf18 Ldaf1 Arl5b Ptpn21 Snrpd3 Lama1 Parp11 Plekha8 Spats2
Aff1 Lhfpl2 Catsper2 Rap1b Qsox2 Rnf2 3110082J24Rik Tmem163 Nudt7 Arhgap32 Phf21a Faf1 Apmap Chmp3 Pole4 Rab31 Epn1 Aldh3a2 Ndufa6 Plin3 Pax9 Txnrd3 Mfsd12 Slc31a2 Prkaa2
Tzmp1 Kdm6a AY074887 Rasl11b Ttpal Uqcc4 Islr Slx4ip Syngr4 Wdr12 Zdhhc16 Ciapin1 Auts2 Pepd Mat2a LTO1 Magi2 Sema3c Tmem89 Rgs8 Nipsnap3b Pold2 Zmynd15 Trim38 Zfp609
Scnn1a Ndor1 Pgs1 Ccser2 Tmem167 Tmem125 Josd1 Tmem14a Arl4c Etl4 Sohlh1 Aqp7 Slc25a15 Znrd2 Senp1 Large1 Bms1 Dck Smarce1 Gpn1 Ggt5 Sec61a2 Krt18 Gm10720 P2rx7
Letm1 H4c1 Trim12c Slc12a9 Sel1l3 Hopx Npat Slc26a2 Icmt Rnase4 Abcc4 Cd47 Mettl1 Saxo2 Hmgxb4 Eef2kmt Ube2z Scel Steap3 Rab38 Rnasel Usp42 Pds5b Cd72 Soat2
Fam234a Myef2 Cryzl2 Rhbdf2 Zfp959 Trib3 Grip2 Ttc23 Polr2d Arhgap10 Trp53i11 Ercc6l Stk36 Aldoc Miga2 Rps3 Or10aa1 Saxo4 Cdca8 Ttpa Sacs Nucb2 Huwe1 Ifi47 Lrwd1
Gnl1 Nepn Ran Ksr1 St6galnac3 Zic4 Mertk Gnas Dnaaf10 Lrig1 Garem1 Kansl1l Smyd3 Gm826 Dlg4 Zfp563 Dmac2 Krtap4-2 Rpl10 Zfhx2 Add1 Hk2 Dpp9 Hmcn2 Itgb4
Pcsk4 Stx12 Bcas3 Jtb Wdr31 Parp14 Fbxl8 Tbc1d12 Krt222 Rrp7a Atp8b5 Cnot9 Ptgir Babam2 Ext2 Ube4a Amotl2 Get3 Sf3a2 St13 Fbxo48 Coxfa4l3 Chaf1a Rps25 Fads3
Mkks Ccng1 Trim3 Cdc23 Tomm22 Tshz1 Ube2v2 Tpx2 Megf10 Ppp2r3a Med14 Dazap1 Slc9d1 Tuba4a Cep55 Fan1 Prr5l Dlg5 Tmem87b Prnd Phykpl Prrg1 Stxbp1 Cenpw Zfpm1
Slu7 Dkc1 Prelid2 Entpd1 Cln5 Snrk Fabp5 Plscr2 Mmp16 Slc30a4 Fbxo28 Atp1b2 Snapc1 Ube3d Rnf216 Pgap3 Ankrd45 Col6a1 Trib1 Trim5 Mettl14 Shpk Stmn1 Pon2 Wdcp
Sesn1 Gan Kcnj12 Mpzl1 Pmepa1 Cxxc5 Fah Ccno Zcrb1 Cfap46 Gtpbp2 Tango2 Mphosph6 Nipa2 Usp36 Rps6ka6 Jph1 Hs6st2 Ric3 Mrpl15 Ecsit Plxna3 Hnrnpf Spef1l Hdac9
Ier2 Pdcd6ip Mrpl44 Pbx3 Snx29 Gmfg 1700001O22Rik Zbtb8os Nxt2 Rwdd4a Nfatc3 Serpina6 Katnb1 Elk3 Septin8 Dnajb5 Tmem42 Pi4k2b Cyp46a1 Ism1 Nlgn1 Tnfrsf13c Stim2 Slc9a7 Nppc
Tfrc Zfp961 Ccdc167 Msrb1 Ppp1cb Zhx1 Capn15 App Nipal1 Spata1 Neurl4 Msn Fndc3a Gramd2b Ahi1 C2cd4b Srgap3 Eid1 Parg Gmppa Eif3k Sirpa Col8a2 Ttc39c Acsf2
Snx27 Zfp180 Ubash3a Cox7c Slc28a2 Map10 Il16 Dstn Gstz1 Ctnnd1 Prrg4 Tsc2 Spats1 Rbm39 Dnajc9 Rab24 Dnajb12 Myh11 Knstrn Ccdc127 Slc8a2 Eeig1 Naxe Unc93a Grhl1
Cdc34 Enpep Uqcc5 Ift22 Dag1 Vdr AU041133 Ctc1 Maco1 Sec14l1 Amd1 Cnnm4 C2cd5 Tram2 Zfp12 Ovca2 Glo1 Kncn Med1 Ptch1 H1f2 Ttc16 Tnni3k Maea Atg5
Tnfsf13 Adgrb2 Hpn Chkb Igsf23 Septin6 Rnf103 Satb2 Acaa2 Fntb Fhod1 Cog7 Gm9925 Gmip Clta Dnah7b Pan3 Niban3 Slc6a17 Max Zfp53 Eif4h Ercc2 Man2a2 Pum3
Vps28 Ccrl2 Ndufa2 Adhfe1 Myo15b Ermp1 Rsph3a Hipk4 Med24 Atp6v1f Phlpp1 Mreg Cdc42se2 Atad2b Man2a1 Cpsf7 Chm Rnf17 Fgf14 Irx3 Acsl6 Pdk2 Bcl2l14 Nobox Ndc80
Zbtb7c Adipor2 Ephx3 Stk39 Fam221b Ppif Dis3l2 Hmgb2 Hadh Mical1 Necap2 Ephb4 Anln Czib Alms1 Csnk1g2 Cggbp1 Crybg3 Mrps27 Mpnd Slc35h1 Pkib Cpd Mras Dnajb2
Rcc1 Gm10803 Ogfrl1 Creb3l1 Serpina1f Syna Idh3b Ece2 Rictor Rad51d Nr1i2 Gm13090 Micu2 Snu13 Dcaf12 Sntg2 Cacna1b Gm29394 Nsl1 Gchfr Srpx Zfp90 Mink1 Klhdc7a Plekhg5
Leap2 Cip2a Npm3 Gfap Tmbim7 Aopep Ptk2 Ppm1e Adgra3 Plpp4 Ryr2 Zc3h7b Hscb Rnf182 Lrrc24 Celf6 Mknk2 Naca Lpin2 Npy1r Tnfrsf19 Slc25a28 Ankrd13a Slc24a2 Baiap2l2
Eral1 Med27 Tcirg1 Tbx20 Gabbr1 Cbfa2t2 Dclre1a Lrrc47 Epn3 Ralgps2 Zfp65 Ap1m1 E2f8 Dcaf4 Kat14 N4bp2l2 Mmel1 Iqsec1 Ankib1 B230307C23Rik Caskin2 Atp9a Ddx31 Acrbp Itgb3
Tmem50a Spdya Kbtbd3 Npm1 Mapkap1 Slc35e1 Ccdc170 Sema5a Glt8d1 Kcns3 Tlk2 Mark3 Rhcg Lhx2 Lsm7 Tmem127 En1 Ccz1 Tom1l2 Mrpl9 Megf9 Polr2i Ier5l Btbd2 Misp3
Rassf4 Cdk8 Ndufab1 Mtm1 Araf Trmt112 Toe1 Pomgnt2 Kcnmb4 Cda Upf1 Arid5b Trp53inp2 Prkcg Trim41 Snrnp48 Slc38a10 Gmcl1 Adck5 Ccdc69 Ppih Nfkb2 Mrpl30 Rapgef4 Hnrnpd
Saysd1 Rps23 Mlycd Nlgn2 Serp1 Csrp3 Cyp8b1 Hexim1 Vmac Stt3b Carinh Dixdc1 Axl Fam168a Sar1b Stag2 Dhx37 Arsa Fgf18 Btbd3 Rgs20 Haus6 Zdhhc21 Syp Bend4
Relb Banf1 Rpl19 Cfap251 Prkdc Matcap1 Vezt Scd1 Wdr36 Wwc1 Mcm8 Gpr160 Tshr Cep83 Psma7 Pet100 Zfp868 Ccdc13 Sod2 Recql Zfp541 Zfp940 Shc1 Cyb5rl Suv39h1
Atp6v0a1 Arpc5 Fgf1 Plin1 Cgnl1 Scube1 Apol11a Ptn Gtf2a2 Zfp36 Tpm3 Map4 Ly75 Dok2 Cnksr3 Decr1 Arhgap22 Snapc3 Rbmxl1 Rnd2 Aktip Kif5b Aurkaip1 Btbd8 Nagk
Sdcbp Psmd9 Ccdc62 Trmo Rph3al Pmm1 Neu3 Cutal Exoc4 Cpsf1 Catsperd Cdk4 Kctd3 Laptm4b Pak1 Rab3ip Muc1 Glrx3 Eri3 Akr1c14 Adnp2 Dtl Shq1 Tor1a Ehbp1l1
Cbx1 Arf4 Slc13a5 Fbxo38 Zfp655 Slc25a46 Nedd4 Tc2n Zfp738 Abcf2 Egr1 Dhx30 Dido1 Fam131b Lsm8 Vegfa Erg28 Nkain2 Cep290 Abca5 Ctdnep1 St8sia1 Cpeb4 Tbc1d9 Got1
Rps29 Ntrk2 Arhgdib Nup93 Gnb4 Myl6b 2610318N02Rik Cpt1a Pus3 Qtrt1 Meis1 Cxxc4 Fetub Sap30l Zfand3 Ldb1 Nuggc Gapvd1 Comtd1 Rps5 Rpl3 Eef1b2 Sv2a Vash1 Inava
Ddx6 Cenps Tpd52l2 Glud1 Srpra Ctdspl Dnal1 Pola1 Inca1 Wdr77 Usp8 Nudcd3 Rnf220 Trio Gm26938 Rp9 Snd1 Stx1a Nemp1 Maneal 5730596B20Rik Skic2 Rps6 Pnpla2 Chmp1a
Cdh4 Rasgrf1 Rhbdl2 Sez6l2 Timm44 Rfx5 Zbtb44 Prl2c3 Fgd4 Tmem8b Xrcc2 Rbm38 Ssu72 Crk Fam216a Map9 Fgfbp3 Otulin Ptpn9 Flot1 Nkapd1 Sanbr Lzts2 Lrrc20 Fbxl3
Cnot8 Mob3c Mtarc2 Ahsa1 Ifitm10 Oasl2 Rsl1d1 Dhx36 Nmd3 Zfp292 Pgm1 Fam98c Galns Abcc1 Gm17324 Sik3 Borcs7 Egfr Fam187a Or13j1 P2rx4 Pkd2 Cnmd Stoml2 Drc10
Rbfox3 Mgat5 Dctn5 Dusp23 Atp6v1a Ccdc34 Ifi204 Cep162 Hook1 Ap3s2 Rpn1 Gtf2ird1 Tesk2 Mamstr Epb42 Marcksl1 Gpc6 Pomt1 Macrod2 Paf1 Atp10d Cmip Gjc2 Zfp184 Ldlrap1
Ndufb11 Fzd8 Sos2 Sh3bgrl3 Slc22a16 Tspyl5 Gpx3 Mlh1 Tcap Vps51 Parp12 Npy6r Tspan33 Slco2a1 Eif3l Rpl12 Mef2c Dyrk1b Cep89 Poc1a Wdr73 Tra2b H2az2 Capn7 Bcat1
Clock Ltf Zfp935 Zmat4 Pnkd Larp4 Sgk1 Treh Hnrnpa2b1 Paip2 Ippk Heca Slit1 Cpq Mettl24 Ttc23l Foxm1 Mtmr4 Zbtb48 Nox1 Prpf8 Gm5468 Disp1 Oas1c Gm21974
Tnfsf18 Zbtb24 Mcm7 Sppl2b Klhl36 Smarcb1 Tmem120b Herpud2 Smad3 Aldh1l1 Eif5a Tmem119 Supt6 Pnn Itgal Cfap210 Snrnp25 Senp5 Zdhhc20 Agbl3 4921504E06Rik Afdn Mrpl33 Vps13c Med16
Drc12 Eif3f S100a4 Fem1al Emp3 Pik3r6 Efl1 Plaat3 Lhx4 Vdac3 Mob3a Svbp Ccn5 Gspt1 Polr2e Vps52 Gsto1 Cdc123 Snrpc Slc38a3 Cops3 Coa7 Mtmr7 Slc35b1 Ntn1
Vrtn Gmppb Ube2m Atad3a Stc2 Grep1 Btbd1 Ppig Maob Atp2a1 Camk2n1 Gtsf1 Spry2 Hs6st3 Cep295nl Gnmt Hibadh Fdx2 Gm20422 Pfdn5 Mdc1 Crlf1 Upk1a Diaph1 Capn8
Insrr Mast2 Pm20d1 Limd2 Spata4 Taf8 Ggnbp2 Tmem266 St6galnac4 Dcun1d1 Gpt2 Arhgef4 Fgl2 Slc14a1 Chsy3 Rabgap1l Bnip2 Zfp882 Piezo1 Fbxw7 Pfkp Fmnl3 H3-3a Nfkbie Coq4
Elovl2 Aqp12 Fkbpl Pde4d Shisa5 Tnik Yeats2 Ppp1r7 Vwa2 Dzip1 Tada2b Col18a1 Mybpc3 Psmd7 Hfm1 Mrfap1 Lpcat4 Prox1 Ikbkb Ticrr Ppil3 Nr1d1 Sox21 Mob3b Slc22a15
Prdx4 Wtap Tatdn1 Cds2 Baz2a Arfgap2 Entpd5 Isoc1 Scx Ltbr Asrgl1 Lsm6 Spata6 Hcls1 Map3k1 Atg2b Dek Coq2 Efcab12 Aldh1a7 Uqcrc2 Cecr2 Tiam2 Zfp622 Vamp8
Orai1 Chchd5 Npdc1 Cwc27 Wee1 Fam174b Cers4 Fam90a1b Ces4a Cenpx Riok2 Mesd Kpna2 Champ1 Adgra1 Atp2c1 Ccnd3 Septin10 Dda1 Muc4 Ppm1f Tcim Zfp960 Tmem86a Psmd3
Ube3c Bzw1 Utp18 Mrps10 Shroom2 Galnt17 Oprl1 Prdx2 Mief1 Coasy Rbbp9 Fgd5 Cptp Hcfc2 Cd164 Ccdc17 Grm1 Gnai1 Gpbp1 Cox7a2 Psmb8 Mdfi Mybbp1a Nradd Ppp1r14c
Morn2 Zbed4 Elk1 Vegfb Abhd5 Jak1 Fkbp7 Psmd12 Stard3nl Scg2 Nkiras1 Ppp2r5a Spink10 E130116L18Rik Lsm14b Stk26 Ccdc51 Asic3 Myo5a Eme1 S100pbp Efr3b Mars2 Mrps18b Dap3
Gtf2e1 Nrarp Alkbh1 Ajuba Dr1 Xkr8 H1f5 Selenoh Sphkap Stard3 Maip1 Ints3 Col8a1 Pfn2 Large2 Alg11 Was Fzd3 Oit3 Vps37a Slc28a1 Lysmd1 Fxyd6 Rtf2 Ap4e1
Lasp1 Eed Fcmr Fez1 Zmynd11 Adck1 Klf9 Sart1 Bcar3 Cc2d2a Lig3 Gpr37l1 Fubp1 Nat9 Mcm4 Orai2 Zfp580 Zfp827 Ndufs5 Cfap157 Clcf1 Gar1 Aspscr1 Asl Vgf
Sema6d Ppfia1 Eif2s3y Smad6 Med29 Cd248 Ccdc181 Creb3 Zbed3 Rnf139 Hnrnpul2 Coq9 Pidd1 Gzme Pctp 2010109A12Rik Slc25a36 Get1 Mettl26 Rogdi Sorl1 Mitf Sec22c Ndufb7 Fbxo7
Brat1 Kdm5a Rfwd3 Rab36 Eif3d Gstm1 Npc2 Smim14 Dnm1 Gad1 Sh2d5 Mier2 Sparcl1 Cisd2 Trp53bp2 Acvr1b Dst Rom1 Atxn7l3b Aif1l Brpf1 Ubac2 Actr1a Gcn1 Tmem278
Rassf1 Ddr1 Top1 Asah1 Gucd1 Sowaha Ephb6 Ccdc88a Tia1 Psma6 Ltbp2 Pin1 Ifngr2 Rpp30 Ptges2 Klf10 Crebrf Slc25a30 Map1lc3a Rpl23a Maml1 Slc35a4 Rfx1 Mtmr14 Romo1
Slc35a3 Prkn Plxdc2 Fam91a1 Sf3b1 Runx2 C2cd3 Sfr1 Elovl4 Ctsk Afg2a Pcdhga2 Gstp1 Ndufs2 Mapk10 Aph1b Anapc5 Zfp282 Rwdd2a Tmem271rt Kif18b Grb10 Cfap263 Pex26 Esyt1
Trac Hint3 Os9 Llgl2 Itpk1 Mast1 Zswim7 Cntn5 Rad21 Prag1 Cfap52 Fyb1 Yju2 Dnajc7 Cwf19l1 Polrmt Slc35d2 Tsc22d1 Pithd1 Zswim9 Derl3 Abca2 Tmem176b Ppip5k1 Gtf2b
Znhit2 Hspg2 Gcnt1 Dctn1 Pdpk1 Chaf1b Dip2a Wdr18 Kpna7 Cadm2 Isyna1 Ahctf1 Plpbp Gpha2 Atp8b1 Axin2 Dab2ip Slc1a4 H2ac11 Ckb Fbxo6 Ndst3 Zfp619 Irf4 Clec16a
Hypk Ndnf Prss38 Atf1 Crlf3 Slx1b Ptcd2 Smyd1 Ttc3 Praf2 Dnmt1 Srrd Mei4 Spryd3 Pigp Zfp790 Sugp2 Zcchc14 Rbmx Nudt22 Ggps1 Mmut D430019H16Rik U2af1l4 Caml
Rnf114 Axin1 Tbcb Sox9 Thtpa Lrfn1 Dtwd1 Tfb1m Ino80e Cdkn2a Txndc9 Map4k3 Mtmr10 Pacrg Casp12 Jarid2 Mettl13 Nup88 Traf2 Syt3 Acbd5 Eif2ak4 Fbxw10 Zbtb11 AA986860
Galt Rabep2 Spred2 Ttl Samhd1 Otud7a Uggt2 Entr1 Acat1 Mov10 Prss43 Catsperz Pnpt1 Rae1 Cmas Fem1b Gpr151 Oxnad1 Fibin Arglu1 Lage3 Tk1 Ush1g Gm28047 Ocstamp
Slc52a3 Sgcb Eif1ad Olfml3 Ajm1 Gtf2f1 Mmadhc Nap1l1 Tgif2 Zfp560 Kdm1a Poglut2 Tmem144 Utp6 Arhgap45 Acap2 Cirbp Sdc4 Lrrc10 Hacl1 Mblac1 Crygn Il20rb Grsf1 Cers2
Gnptg Pou2f2 Sass6 Zc3h12c Myl7 Cdh23 Stx8 Susd6 Fcgr2b Kcnh2 Aifm2 Ahsa2 Rnpepl1 Lrtm1 B4gat1 Ankrd37 B4galt5 Sash1 Map3k7 Nbr1 Vps25 Amdhd2 Ireb2 Rnf40 Ptms
Trak1 Kdsr Fance Zfp1003 Adam19 Gmeb2 Gm19684 Cndp2 Nudcd2 Srcap Tbcel Comp Pcna Rabgef1 Pgam1 A730061H03Rik Slc8b1 Mif4gd Slc10a7 Bcan Scp2 Piga B3galt6 Atp5pd Pias4
Psmf1 Mybpc1 Zfp994 Acy1 Dhrs1 Dnajc24 Fignl1 Bola1 Moap1 Sdhb Tmem128 Cpne7 Zbtb32 Trmt6 Scyl3 Rfng Gaa Tnni3 Spag4 Smndc1 Ganc Syde2 Mrps12 Mief2 Prkag1
Pigl 3300002I08Rik Hoxa5 Napb Itch Zfhx3 Stoml1 Utp14b Ptpn14 Smcp Rc3h2 Rbm3 Poc1b Ndufs7 Pacsin2 Lamtor2 Primpol Smpd2 Aloxe3 Cept1 H2ac13 Polr2j Wrn Fgfr3 Gm10699
Spire2 Tssk6 Exoc7 Klc1 Inpp4b Copa Zbtb20 Gemin2 Htr7 Tgfbr2 Exoc3 Brd3 Scai Top6bl Fam76a Ip6k1 Hr Ccdc93 Mrpl24 Agfg1 Kif3b Ints6l Donson Paqr8 Itgb1bp1
Alyref Tmem53 Stk11 Unc119b Tmed10 Gm15446 Pdss1 R3hcc1 Ubqln4 Serac1 Ints9 Tbpl1 Zfp518b Pigq Igf1r Akt1s1 Nfu1 Usf2 Phtf1 Pole3 Inpp5a Lhfpl6 Gngt2 Nlrp10 Rin3
Polr1c Isy1 Zbtb7b Tcf7 Golga4 Zfp871 Tlcd5 Mei1 Rbm47 Wdr59 Adamts6 Copg2 Arrb1 Eif3j1 Clasp1 Zfp11 Rrp12 Ophn1 Lrrn4cl Tor2a Polr1a Frmd4a Tspan3 Scn5a Pcdhgc3
Nelfcd Acot11 Gon7 Cacna1a Rexo1 Pacrgl Cnot7 Trmt2a Crtap Pja1 Ifih1 B9d2 Senp2 Tnks2 Lyst Henmt1 Steap2 Mis18bp1 Adck2 Jak2 Poldip2 Eif2s2 Klc4 Pdrg1 Aga
Ticam1 Ap5z1 Bptf Gdf1 Ociad1 Cpne8 Twsg1 Psmb9 Aire Mccc2 Atf4 Cdv3 Drd1 Lamp1 Rtel1 Ascc3 Rbm4b Irak1 Dgcr6 Hykk Tpm4 Asph Slc67a2 Ap3m1 Hnrnpul1
Eipr1 Gli2 Uba7 Palm Steap4 Hsd17b11 Nemp2 Nck1 Sh3bp4 Dnhd1 Dpp10 Sos1 9130008F23Rik Septin11 Podn Fzd4 Tspan2 Mboat7 Mrap2 Mapre1 Dynlrb1 Osbpl6 Dclk1 Ctsl Anp32a
Dguok Taok2 Lmo2 Zfp597 Timm23 Gm20503 Nck2 Ddx59 Scg5 Ndufa11 Zfp773 Slc25a17 C1qtnf2 Aadacl2 Dcp2 Zfp383 Dclk2 Lrtm2 Smad5 Cenph Npr2 Cap1 Snx24 Sec61g Krt7
Tmem231 Ror2 Cry2 Tmem109 Rplp2 Arhgap35 Lgalsl Pex19 Prdx5 Rprd1b Jade3 Cep250 Tmem164 Tmc3 Nphp3 Shox2 Colq Ptdss1 Cacna2d3 Aagab 4933415A04Rik Ppp1r1b Spink2 Tmem98 Etfrf1
Syde1 Unk Prxl2b Cpt1c Ssrp1 Zfp94 Ocrl Anxa4 Dctn6 Pcsk7 Lgals1 Uty Tafa5 Erich1 Ccdc66 Derl1 Sidt2 Pde11a Mapk9 Tnfsf12 Arsb Dohh Arhgap29 Tmed9 Otos
Rmnd1 Ube2s Riok3 Ftcd Nop56 Atp5mg Htra3 Tarbp1 Carf Zfp938 Tfpt Ppat Ppp4r3b Acd Nectin3 Ubn1 Zkscan8 Serpine1 Apol6 Cars1 Wnt7b Pigg Dock9 Pxmp2 Camkk1
Zfp449 Fam151b Sh3kbp1 Nudt6 Hoxa2 Pvr Ccdc22 Cdc42bpb Rimkla Ptcd3 Polq Ttll10 Naa20 AI987944 Hectd2 Rps6ka5 Flacc1 Brms1 Cops8 Ubl3 Mmp17 Ppm1h Ttc7 Rsl24d1 Rab13
Gpr137b Cyp1b1 Atf2 Zfp248 Mroh1 Gm20521 Sin3a Msrb3 Nsun3 Nme1 Irf2bp2 Gm2a Rnf144b Elac2 Isl1 Eef1akmt4 Zfp74 Zfp189 Pex5l Ca12 Zfp950 Brix1 Dennd5b Gm2174 Usp37
Sobp Zfat Tmem234 Pmvk Vps13d Pla2g6 Kazn Slc25a45 Barhl1 Hdac1 Abcg1 Zfp369 Gfra3 Tmem106b Dnajc30 Tmem267 Ryr3 Chchd4 Wfs1 Gpr180 S1pr1 Ptk7 Rpf2 Rsph10b Mgme1
Imp3 Prepl Ggt1 Decr2 Pola2 Ap3b2 Sqle Sema5b Cox5b-ps Ptpro Kif2a Rcan3 Lyrm2 Chuk Rptor Ubap2 Agpat3 Map1s Ptdss2 Pepf Gria2 Mgat3 Pdlim1 Pnpla7 Dld
Zbed6 Ntn3 Papolg Abraxas2 Eif6 Mttp Pag1 Nop53 Gdi1 Fam178b Actl9 Prdm4 Atg16l2 Arhgef16 Slc25a23 Olah Kdm7a Plpp5 Ggh Celsr1 Adamts8 Selenok Klf4 Fam241b Sh3bp2
Fdft1 Myb Nrip3 Kank2 Camk1d Eif4a1 Nmral1 Nt5m Slmap Acbd6 Rfc2 Rmdn3 Popdc3 Copb1 Topbp1 Lrrc56 Cdk18 Ttc9c Lnx2 Dnaja2 Fuca2 Grk4 Them6 Parl Wscd2
